regulation of ERK1 and ERK2 cascade
Mus musculus, miEAA, miRPathDB GO Biological process mature

microRNAs (7):
- mmu-miR-125b-2-3p
- mmu-miR-496a-3p
- mmu-miR-201-5p
- mmu-miR-148b-3p
- mmu-miR-152-3p
- mmu-miR-148a-3p
- mmu-miR-1960
